mating (GO:0007618)
Rattus norvegicus, miEAA, GO Annotations indirect mature

microRNAs (2):
- rno-miR-29a-3p
- rno-miR-9a-5p
